TG(24:0/18:3(9Z,12Z,15Z)/20:2n6)
Homo sapiens, Harmonizome dataset HMDB Metabolites of Enzymes

Link: http://www.hmdb.ca/metabolites/HMDB47568
Set type: metabolite
Association: protein-metabolite associations by manual literature curation
Measurement: association by literature curation

Genes (34):
APOA1, APOA4, APOA5, APOB, APOC3, APOE, CD36, CEL, CES1, CETP, CPT1A, CPT1B, CPT2, DGAT1, DGAT2, LIPA, LIPC, LIPE, LIPF, LIPG, LPL, MGLL, MOGAT1, MOGAT2, MOGAT3,
MTTP, P4HB, PLB1, PNLIP, PNLIPRP1, PNLIPRP2, PNPLA3, PNPLA4, SLC27A1
